Gene set: PMC6283862-41388 2018 370 MOESM14 ESM.xlsx-SOX2-ERCC1 SOX2
Species: Homo sapiens
Database: Enrichr library Rummagene transcription factors
Study: PMC6283862
Set type: gene sets mined from supplementary tables of open-access papers
Resource: https://rummagene.com/

Genes (18):
HIF1A BRCA2 LMNA PLAU CEBPB TXN ATM NFKB1 STAT3 IL7R EGR1 NFE2L2 SOX2 SHC1 STAT5A CLOCK IGFBP3 NR3C1
